Organism: Canis lupus familiaris
Source: Gene Ontology annotations
Aspect: molecular function
Evidence codes: IBA biological aspect of ancestor; IEA electronic annotation

Genes annotated directly (1):
- NMB: enables, IBA; IEA

GO term: neuromedin B receptor binding
Binding to a neuromedin B receptor.
Identifier: GO:0031710
Parent terms: is a bombesin receptor binding
